# PMC4324359 F2

Organism: Homo sapiens
Source: Enrichr library PFOCR Pathways 2023
Set type: genes read from a pathway figure of a published paper
Resource: https://pfocr.wikipathways.org/

Genes (12):
- TRAF2 (TNF receptor associated factor 2)
- MAP2K3 (mitogen-activated protein kinase kinase 3)
- CAT (catalase)
- XBP1 (X-box binding protein 1)
- ATF4 (activating transcription factor 4)
- DNAJC3 (DnaJ heat shock protein family (Hsp40) member C3)
- ATF6 (activating transcription factor 6)
- MAPK14 (mitogen-activated protein kinase 14)
- JUN (Jun proto-oncogene, AP-1 transcription factor subunit)
- BAX (BCL2 associated X, apoptosis regulator)
- BID (BH3 interacting domain death agonist)
- MAP2K4 (mitogen-activated protein kinase kinase 4)

Study: PMC4324359
